# EYS-related retinopathy

Organism: Homo sapiens
Source: GenCC gene-disease validity submissions

Genes (1):
- EYS (EGF-like photoreceptor maintenance factor): definitive (autosomal recessive, ClinGen) PMID:18836446 PMID:18976725

Identifier: MONDO:0800391
